Transcription factor: NEUROG1 (neurogenin 1)
Species: Homo sapiens
Database: ChEA3 tissue library, lung
Content: genes co-expressed with the factor in samples of this tissue

Co-expressed genes (300):
PHOX2B, PDC, NPS, DCT, IMPG2, ATOH7, TLX2, ASS1P11, OTX2, NEFM, PLPPR5, MYH6, RBP3, UBTFL2, INSM2, AMER2, AGL, RP11-846F4.14, RTN1, MAB21L1, RXRG, BARHL2, EPHA8, ARHGAP36, RNASEH1P1,
POU3F4, PLA2G12B, CTD-2012B7.1, CAMKV, GNB3, NSG2, CDHR1, SYP, RHBDL3, CACNG5, MAGEA11, RP11-366M4.14, SLC38A5, HPCA, ATP1A3, AC096949.1, DNMT3L, MMD2, CCDC177, UBTFL1, CCDC144NL, DACH2, CABP2, PAGE1, UBTFL7,
SLC35F4, CBLN1, NEFH, OTOP3, CELF3, CITED1, EGFLAM, GUCY2D, AC254952.1, ELSPBP1, OIT3, NTN3, GAGE12C, GAGE12D, ESRRG, RP11-261B23.1, VAT1L, CCT7P2, AC243790.1, CNTFR, TULP1, GPR62, NEFL, IGSF11, AIPL1,
MYC, TAFA4, GJA10, GAP43, CHRND, BLMH, ISL2, CACNA1F, RBFOX1, PYY, NALF2, SALL1, CCDC92B, NUDT11, EYA2, BEND4, EFS, DQX1, SCRT1, RPSAP53, WASF3, IPO7P1, ARR3, UBTFL6, SYN2,
NEPNP, LHX4, HTR6, CPLX1, SSBP3, SLC6A15, ADCYAP1R1, SLC22A8, RD3, RP11-344E13.1, KIRREL2, RGS9BP, SNRPEP6, TAL2, DISP3, PHF21B, CADPS, RNASEH1P2, LOC102724560, PCARE, CKMT1B, XPO4, SCG3, SLIT1, PCBP4,
C1QTNF4, DLG4, LRFN1, ZDHHC22, PELI2, DDN, CDH22, HRH3, RNGTTP1, GABRQ, IGSF21, LRFN2, STMN1, UGT3A2, NXNL1, KCNC1, INHBC, SPSB4, DAB1, RPSAP22, NPAS1, GDF1, FBXO10, BEX1, STMN2,
PHYHIPL, SCML2, PDHA1, KRT18P6, ANKRD13B, ELOVL2, ENO1P4, PABPN1, ZBTB12, CHAT, CERS1, RRP1B, CYP4F27P, CHERP, ELAVL4, SMAD9, KIAA1755, RIMS4, KCNH4, GAGE12H, GRIK3, HNRNPA1P69, KDM1A, LMO1, IGF2BP1,
CHRNA1, TUBB, DACH1, EFNB3, ARHGEF6, PPM1E, FAM78B, SRL, NAA30, AC024937.4, DLL3, XPO5, UBE2SP2, UNC13A, COQ8A, CKMT1A, KLHL23, TMEM132E, KLHDC8A, NKX2-4, CACNA1B, BSN, RXFP3, SLC26A10P, NME1-NME2,
HNRNPA1, GNGT1, HCRTR2, PARP1, PLD6, CENPV, MAGEA12, HSP90AB1, CRMP1, ADCY1, CDK8, CH507-9B2.5, NCBP2, FASTKD1, FANCD2P2, PEX5L, KCNK12, ARMC6, GUSBP8, MEIOB, AMER1, CRB2, RCOR2, CHN2, LACTBL1,
CHRFAM7A, EEF2K, UNC5B, CRHR1, MAST1, GLRA1, NEFHP1, SULT4A1, NXPH4, SCAMP5, RP11-746P2.3, CHD7, OR4F2P, GPSM2, ZNF804A, RAC1P1, TLCD3B, E2F3, DRD2, VN1R76P, MED25, EXOC5, RGS7, C1QL3, TUB,
RP11-22B23.2, NASP, CHRNB2, HOXC4, RPS10-NUDT3, RP11-107P7.1, PARP1P1, INA, ZAR1, TMEM198, KIAA1614, GSE1, TCF15, PHB1P4, TSPYL5, HMGN2, PRAME, HPDL, NRG2, NELL2, SMC1A, WASF1, NHLH1, DCC, PODXL2,
SMARCD1, NSG1, DLGAP3, FMO8P, AP5M1, POLA1, RP11-234B24.6, JPH4, FIGN, FOXG1, RP13-1032I1.10, TSPAN9, GNAO1, ASIP, PTBP2, GPRIN1, FOXN4, PACSIN1, AC090945.1, SYT2, WFIKKN2, URB2, CLN6, TRAP1, RP4-735N21.1
